GO term: meiotic centromeric cohesion protection in anaphase I
Species: Candidozyma auris
Database: Gene Ontology annotations
Description: The process in which the association between sister chromatids of a replicated chromosome centromeric region is maintained during homologous chromosome segregation at meiotic anaphase I after cohesin is cleaved by separase along the arm regions.
Identifier: GO:1990813
Synonyms: anaphase cohesion protection; protection of centromeric cohesion during meiotic anaphase I
Parent terms: is a maintenance of meiotic sister chromatid cohesion, centromeric; is a meiotic cell cycle process; part of homologous chromosome segregation
Aspect: biological process
Evidence codes: IEA electronic annotation

Genes annotated directly: acts upstream of or within, IEA (4):
- B9J08_000074
- B9J08_001230
- B9J08_001890
- B9J08_003424
